Set: RPA2
Organism: Homo sapiens
Source: Harmonizome dataset Hub Proteins Protein-Protein Interactions
Set type: hub protein
Association: protein-hub protein associations from aggregated protein-protein interaction data
Measurement: association by data aggregation
replication protein A2, 32kDa.  (NCBI Entrez Gene Database, 6118)
Link: http://www.ncbi.nlm.nih.gov/gene/6118

Genes (103):
- HUS1 (HUS1 checkpoint clamp component)
- CDK2 (cyclin dependent kinase 2)
- MCM4 (minichromosome maintenance complex component 4)
- TOP3A (DNA topoisomerase III alpha)
- MCM3 (minichromosome maintenance complex component 3)
- SERTAD3 (SERTA domain containing 3)
- RPLP1 (ribosomal protein lateral stalk subunit P1)
- MED31 (mediator complex subunit 31)
- PLAA (phospholipase A2 activating protein)
- TIMELESS (timeless circadian regulator)
- MCM5 (minichromosome maintenance complex component 5)
- PWP1 (PWP1 homolog, endonuclein)
- KNSTRN (kinetochore localized astrin (SPAG5) binding protein)
- ORC4 (origin recognition complex subunit 4)
- RBM48 (RNA binding motif protein 48)
- HERPUD1 (homocysteine inducible ER protein with ubiquitin like domain 1)
- FYCO1 (FYVE and coiled-coil domain autophagy adaptor 1)
- ZNF410 (zinc finger protein 410)
- EEF1A1 (eukaryotic translation elongation factor 1 alpha 1)
- ORC5 (origin recognition complex subunit 5)
- CPA2 (carboxypeptidase A2)
- CREBBP (CREB binding lysine acetyltransferase)
- CLPB (ClpB family mitochondrial disaggregase)
- RPA2 (replication protein A2)
- SPSB1 (splA/ryanodine receptor domain and SOCS box containing 1)
- COPS6 (COP9 signalosome subunit 6)
- NEK9 (NIMA related kinase 9)
- CBX1 (chromobox 1)
- CCNC (cyclin C)
- GSK3B (glycogen synthase kinase 3 beta)
- RIF1 (replication timing regulatory factor 1)
- FAU (FAU ubiquitin like and ribosomal protein S30 fusion)
- RUVBL2 (RuvB like AAA ATPase 2)
- KIN (Kin17 DNA and RNA binding protein)
- TUBB2A (tubulin beta 2A class IIa)
- RB1CC1 (RB1 inducible coiled-coil 1)
- MAPK14 (mitogen-activated protein kinase 14)
- RAD9A (RAD9 checkpoint clamp component A)
- RPLP0 (ribosomal protein lateral stalk subunit P0)
- GID4 (GID complex subunit 4 homolog)
- CDC14A (cell division cycle 14A)
- PSMD3 (proteasome 26S subunit, non-ATPase 3)
- RO60 (Ro60, Y RNA binding protein)
- CRMP1 (collapsin response mediator protein 1)
- NDE1 (nudE neurodevelopment protein 1)
- ABCC8 (ATP binding cassette subfamily C member 8)
- CHD1L (chromodomain helicase DNA binding protein 1 like)
- TP53BP1 (tumor protein p53 binding protein 1)
- AHSA1 (activator of HSP90 ATPase activity 1)
- TUBB (tubulin beta class I)
- CSK (C-terminal Src kinase)
- ORC2 (origin recognition complex subunit 2)
- TLE1 (TLE family member 1, transcriptional corepressor)
- MCM2 (minichromosome maintenance complex component 2)
- CDK1 (cyclin dependent kinase 1)
- GOLM1 (golgi membrane protein 1)
- GLUD1 (glutamate dehydrogenase 1)
- CSNK2A1 (casein kinase 2 alpha 1)
- MAD2L2 (mitotic arrest deficient 2 like 2)
- RAD51 (RAD51 recombinase)
- ATR (ATR checkpoint kinase)
- TRIM21 (tripartite motif containing 21)
- HNRNPUL1 (heterogeneous nuclear ribonucleoprotein U like 1)
- BLM (BLM RecQ like helicase)
- UTP14A (UTP14A small subunit processome component)
- ARFIP2 (ARF interacting protein 2)
- ORC1 (origin recognition complex subunit 1)
- ACTB (actin beta)
- XRCC6 (X-ray repair cross complementing 6)
- CEP126 (centrosomal protein 126)
- RPA1 (replication protein A1)
- TIPIN (TIMELESS interacting protein)
- PRIM1 (DNA primase subunit 1)
- RMI1 (RecQ mediated genome instability 1)
- RAD1 (RAD1 checkpoint DNA exonuclease)
- MEN1 (menin 1)
- MAU2 (MAU2 sister chromatid cohesion factor)
- UNG (uracil DNA glycosylase)
- GAPDH (glyceraldehyde-3-phosphate dehydrogenase)
- PRKCA (protein kinase C alpha)
- TRIM24 (tripartite motif containing 24)
- POLR2E (RNA polymerase II, I and III subunit E)
- XPA (XPA, DNA damage recognition and repair factor)
- UNC119 (unc-119 lipid binding chaperone)
- FAM107B (family with sequence similarity 107 member B)
- STAT3 (signal transducer and activator of transcription 3)
- CCNO (cyclin O)
- CCNK (cyclin K)
- LRIF1 (ligand dependent nuclear receptor interacting factor 1)
- ATM (ATM serine/threonine kinase)
- PRKDC (protein kinase, DNA-activated, catalytic subunit)
- RPA3 (replication protein A3)
- RPA4 (replication protein A4)
- BRCA2 (BRCA2 DNA repair associated)
- ACP5 (acid phosphatase 5, tartrate resistant)
- POLR2H (RNA polymerase II, I and III subunit H)
- RYBP (RING1 and YY1 binding protein)
- CHTF18 (chromosome transmission fidelity factor 18)
- TRPC3 (transient receptor potential cation channel subfamily C member 3)
- POLR1H (RNA polymerase I subunit H)
- RAD52 (RAD52 DNA repair protein)
- CYP19A1 (cytochrome P450 family 19 subfamily A member 1)
- FANCM (FA complementation group M)
